GO term: nitrogen compound transport
Species: Arabidopsis thaliana
Database: Gene Ontology annotations
Description: The directed movement of nitrogen-containing compounds into, out of or within a cell, or between cells, by means of some agent such as a transporter or pore.
Identifier: GO:0071705
Parent terms: is a transport
Child terms with annotated genes: sulfur amino acid transport (1); oligopeptide transport (51); quaternary ammonium group transport (4); allantoin transport (5); aromatic amino acid transport (8); branched-chain amino acid transport (1); L-amino acid transport (35); aspartate transmembrane transport (2); gamma-aminobutyric acid transport (2); ornithine transport (5); amine transport (3); cadaverine transport (2); urea transport (5); polyamine transport (7); nucleobase transport (31); choline transport (1); biotin transport (1); heme transport (8); thiamine transport (2); aminophospholipid transport (1); nucleobase-containing compound transport (146); alanine transport (3); serine transport (1); proline transmembrane transport (4); ceramide transport (5); azole transmembrane transport (7); methotrexate transport (1); phytochelatin transport (2); modified amino acid transport (18); ammonium transmembrane transport (6); purine-containing compound transmembrane transport (41); pyrimidine-containing compound transmembrane transport (7); sphingolipid translocation (1); glucosinolate transport (6); nitrate import (50); nicotinate transport (1)
Aspect: biological process
Further genes annotated only to more specific terms: 340
Evidence codes: IEP expression pattern; IMP mutant phenotype

Genes annotated directly (2):
- AT3G60320 (bZIP domain class transcription factor (DUF630 and DUF632)): acts upstream of or within, IEP PMID:26744214
- UPS5 (ureide permease 5): acts upstream of or within, IMP PMID:31862838
